acetylcholine receptor inhibitor activity (GO:0030550)
Mus musculus, miEAA, GO Annotations indirect mature

microRNAs (29):
mmu-miR-486b-3p mmu-miR-411-5p mmu-miR-152-3p mmu-miR-201-5p mmu-miR-342-3p mmu-miR-541-5p mmu-miR-3102-5p mmu-miR-1960 mmu-miR-346-3p mmu-miR-6996-5p mmu-miR-3106-5p mmu-miR-486a-3p mmu-miR-880-5p mmu-miR-148a-3p mmu-miR-338-3p mmu-miR-140-5p mmu-miR-6953-5p mmu-miR-1927 mmu-miR-546 mmu-miR-3076-5p mmu-miR-532-5p mmu-miR-148b-3p mmu-miR-24-3p mmu-miR-27a-5p mmu-miR-876-3p
mmu-miR-6954-5p mmu-miR-511-5p mmu-miR-326-5p mmu-miR-5627-3p
